DGIdb Drug Targets 2026
Organism: Homo sapiens
Source: Harmonizome
Sets of proteins targeted by drugs by data aggregation

ADRA1A (BODIPY FL-PRAZOSIN)
AVPR1B, AVPR2, AVPR1A ([VAL4]AVP)
APLNR (APT-101)
RXRA, THRB, TP53, NFE2L2, AR (PYRACLOSTROBIN)
ADRA1B, ADRA1D, ADRA1A (5-METHYLURAPIDIL)
BRDT, DNER, BRD3, BRD2, BRD4 (BMS-986158)
NPFFR2, NPFFR1 (RF9)
ADRA1A, ADRA2A (NICERGOLINE)
CYP1A2, CYP2D6, CYP3A4 (TRIM)
PPARG (MBX-2044)
ATP4B, ATP4A (VONOPRAZAN FUMARATE)
ASIC1 (NS383)
PIK3CB (TOPOISOMERASE-II INHIBITOR)
UGT2B7, ADRA1A, ADRA1B, ADRA1D, CYP3A4 (SILODOSIN)
ADORA1, ADORA3, ADORA2A (PSB-10)
NFE2L2, AR (HALAZONE)
ATP1A1, CYP2B6, CYP3A4 (ARTEMETHER)
HTR1A (DU 125530)
AR (OXABOLONE CIPIONATE)
PTGS1, PTGS2 (OXAPROZIN POTASSIUM)
AKT1, AKT2, AKT3 (ARCHEXIN)
ALOX5 (DIETHYLCARBAMAZINE)
ATM, GMNN, AR (ESTRADIOL BENZOATE)
BAX, AR (NAFOXIDINE; A benzene that has formula C29H31NO2. (Chemical Entities of Biological Interest Ontology, CHEBI_34881))
CYP1B1, CYP1A1, AURKA, AURKB, KDR, FLT3 (EUPATORIN)
TEK, ABL1, YES1, FLT3 (REBASTINIB)
ADRA1D, ADRA1B, ADRA1A, GAA, HSD17B10, EHMT2 (ALFUZOSIN; A tetrahydrofuranol that has formula C19H27N5O4. (Chemical Entities of Biological Interest Ontology, CHEBI_51141))
TGFB1, ABCG2 (SILYMARIN)
ATP2A1 (TGN4)
BCL6 (BCL6 PROTAC 15)
